Organism: Mus musculus
Source: Mouse Genome Informatics, Mammalian Phenotype annotations of single-gene genotypes

Genes whose perturbation gives this phenotype (10):
- Lig4 (ligase IV, DNA, ATP-dependent): Lig4<tm2.1Fwa>/Lig4<tm2.1Fwa> PMID:20133615
- Nhej1 (non-homologous end joining factor 1): Nhej1<tm1.1Ics>/Nhej1<tm1.1Ics> PMID:23207905
- Prkdc (protein kinase, DNA activated, catalytic polypeptide): Prkdc<tm1Fwa>/Prkdc<tm1Fwa> PMID:9768756
- Psmb11 (proteasome (prosome, macropain) subunit, beta type, 11): Psmb11<tm1(Psmb8)Khog>/Psmb11<tm1(Psmb8)Khog> PMID:23569244
- Cadm1 (cell adhesion molecule 1): Cadm1<Gt(Ayu21-W34)Imeg>/Cadm1<Gt(Ayu21-W34)Imeg> PMID:22084409
- Dclre1c (DNA cross-link repair 1C): Dclre1c<tm1.1Jpdv>/Dclre1c<tm1.1Jpdv> PMID:23207905
- Mirc14: Mirc14<tm1.2Flv>/Mirc14<tm1.2Flv> PMID:23623381
- Rag1 (recombination activating 1): Rag1<tm1Mom>/Rag1<tm1Mom> PMID:1547488; Rag1<tm1Jsek>/Rag1<tm1Jsek> PMID:19126872
- Nudcd3 (NudC domain containing 3): Nudcd3<em1(IMPC)Wtsi>/Nudcd3<em1(IMPC)Wtsi> PMID:38787962
- Rag2 (recombination activating gene 2): Rag2<tm1Fwa>/Rag2<tm1Fwa> PMID:1547487

Further genes annotated to more specific terms (8):
Tcrb Myc Bcl11b Tcrg Tcrd-V1 Lat Tcra-J Rnf168

Phenotype: abnormal T cell receptor V(D)J recombination
any anomaly in the process by which T cell receptor V, D, and J, or V and J gene segments, depending on the specific locus, are recombined within a single locus
Identifier: MP:0008754
Synonyms: abnormal T cell receptor V(D)J joining; abnormal T cell receptor V(D)J rearrangement; abnormal T cell receptor V-D-J joining; abnormal T cell receptor V-D-J rearrangement; abnormal T cell receptor V-D-J recombination; abnormal T cell receptor V-J joining
Parent terms: is a abnormal T cell differentiation
Child terms with annotated genes: abnormal T cell receptor alpha chain V-J recombination (2); abnormal T cell receptor gamma chain V-J recombination (2); abnormal T cell receptor beta chain V(D)J recombination (7); abnormal T cell receptor delta chain V(D)J recombination (4)
